Organism: Homo sapiens
Source: DisGeNET, all sources
Class: Disease or Syndrome

Score below 0.1, mostly text-mined (22):
- GJB2 (gap junction protein beta 2)
- POU3F4 (POU class 3 homeobox 4)
- ATP6V1B1 (ATPase H+ transporting V1 subunit B1)
- DFNX3 (deafness, X-linked 3)
- COCH (cochlin)
- DFNB17 (deafness, autosomal recessive 17)
- EYA4 (EYA transcriptional coactivator and phosphatase 4)
- F11 (coagulation factor XI)
- FOXF2 (forkhead box F2)
- GFER (growth factor, augmenter of liver regeneration)
- MYO7A (myosin VIIA)
- SLC26A4 (solute carrier family 26 member 4)
- PRPS1 (phosphoribosyl pyrophosphate synthetase 1)
- TBX2 (T-box transcription factor 2)
- TWIST1 (twist family bHLH transcription factor 1)
- KMT2D (lysine methyltransferase 2D)
- AKR1A1 (aldo-keto reductase family 1 member A1)
- GJB6 (gap junction protein beta 6)
- MYO15A (myosin XVA)
- CDH23 (cadherin related 23)
- PTCRA (pre T cell antigen receptor alpha)
- LRTOMT (leucine rich transmembrane and O-methyltransferase domain containing)

Disease: Profound sensorineural hearing loss
UMLS: C1848641
